# cellular response to arsenite(3-)

Organism: Canis lupus familiaris
Source: Gene Ontology annotations
Aspect: biological process
Evidence codes: IEA electronic annotation

Any process that results in a change in state or activity of a cell (in terms of movement, secretion, enzyme production, gene expression, etc.) as a result of an arsenite(3-) stimulus.

Genes annotated directly (1):
- SLC38A2 (solute carrier family 38 member 2): involved in, IEA

Identifier: GO:1903841
Parent terms: is a cellular response to arsenic-containing substance; is a cellular response to oxygen-containing compound; is a response to arsenite(3-)
